spicule neuron
Caenorhabditis elegans, Alliance of Genome Resources curated wild-type expression

Sensory neuron of copulatory spicule in male, cilliated, open to outside at tip of spicule.

Identifier: WBbt:0005831
Parent terms: is a sensory neuron; is a cloacal neuron; part of copulatory spicule
Child terms with annotated genes: SPC (11); SPV (8); SPD (7)

Genes expressed here (6):
- R01E6.5 (Histidine-rich glycoprotein-like): (Nematoda Life Stage, in situ reporter) PMID:15987632
- pck-1 (Phosphoenolpyruvate carboxykinase): (Nematoda Life Stage, in situ reporter) PMID:32240955
- flp-21 (GLGPRPLRF-amide): (Nematoda Life Stage, in situ reporter) PMID:15236235
- flp-3 (TPLGTMRF-amide): (Nematoda Life Stage, in situ reporter) PMID:15236235; (Nematoda Life Stage, in situ reporter) PMID:34465863
- egl-2 (Potassium voltage-gated channel protein eag): (Nematoda Life Stage, expression assay) PMID:32240955
- cdc-25.4 (M-phase inducer phosphatase): (Nematoda Life Stage, in situ reporter) PMID:27770028

Further genes annotated to more specific terms (15):
- cho-1 (High-affinity choline transporter 1)
- cysl-1 (Cysteine synthase 1)
- gar-3 (Muscarinic acetylcholine receptor gar-3)
- gpa-1 (Guanine nucleotide-binding protein alpha-1 subunit)
- lgc-35 (Gamma-aminobutyric acid receptor subunit beta)
- lin-29 (C2H2-type domain-containing protein;Zinc finger transcription factor lin-29)
- rig-6 (Contactin rig-6)
- sra-1 (Serpentine receptor class alpha-1)
- sra-6 (Serpentine receptor class alpha-6)
- top-1 (DNA topoisomerase 1)
- unc-103 (Cyclic nucleotide-binding domain-containing protein;Potassium voltage-gated channel unc-103)
- unc-17 (Vesicular acetylcholine transporter unc-17)
- unc-38 (Acetylcholine receptor subunit alpha-type unc-38)
- unc-63 (Acetylcholine receptor subunit alpha-type unc-63)
- unc-7 (Innexin;Innexin unc-7)
